# Reye syndrome

Organism: Mus musculus
Source: Alliance of Genome Resources disease annotations
Evidence codes: IEA electronic annotation; TAS traceable author statement

A syndrome characterized by acute brain damage and liver function problems. It has been associated with aspirin consumption by children with viral illness, although it also occurs in the absence of aspirin use.

Associated genes (2):
- Alb (albumin): marker via orthology, IEA based on Alb (Rno)
- Txnip (thioredoxin interacting protein): implicated, TAS (Txnip<tm1Jjy>) PMID:16254043

Identifier: DOID:14525
Synonyms: adult Reye's syndrome; Adult Reye Syndrome; Fatty Liver with Encephalopathy; Reye's Like Syndrome; Reye's syndrome; Reye Johnson Syndrome
Parent terms: is a syndrome; is a Metabolic Brain Diseases; is a steatotic liver disease
